Atrx (ATRX, chromatin remodeler) (part 1 of 3)
Mus musculus, TFLink, small- and large-scale evidence

Targets (10320):
1500011B03Rik, 1700001O22Rik, 1700010I14Rik, 1700020L13Rik, 1700056E22Rik, 1700064H15Rik, 1700069L16Rik, 1700109H08Rik, 1810010H24Rik, 1810024B03Rik, 1810062G17Rik, 2010109A12Rik, 2010315B03Rik, 2200002D01Rik, 2200002J24Rik, 2210016L21Rik, 2210017I01Rik, 2310009B15Rik, 2310022A10Rik, 2310033P09Rik, 2310057M21Rik, 2410002F23Rik, 2610008E11Rik, 2610021A01Rik, 2810021J22Rik,
2810408A11Rik, 3110001I22Rik, 3110070M22Rik, 3300002I08Rik, 4833439L19Rik, 4921508M14Rik, 4921513I03Rik, 4930404H24Rik, 4930408O17Rik, 4930447A16Rik, 4930503B20Rik, 4930503L19Rik, 4930519G04Rik, 4930519P11Rik, 4930522L14Rik, 4930523C07Rik, 4930524J08Rik, 4930550C14Rik, 4930553M12Rik, 4930558K02Rik, 4930583I09Rik, 4931422A03Rik, 4933407L21Rik, 4933415A04Rik, 4933424G06Rik,
4933427D14Rik, 4933430I17Rik, 5730522E02Rik, 5730596B20Rik, 6030452D12Rik, 6430550D23Rik, 6820408C15Rik, 9030612E09Rik, 9130213A22Rik, 9130230L23Rik, A130057D12Rik, A2m, A430033K04Rik, A4galt, A530084C06Rik, A630001G21Rik, A730061H03Rik, A730071L15Rik, A930002H24Rik, A930003A15Rik, A930004D18Rik, A930033H14Rik, AA474408, Aaas, Aacs,
Aadat, Aagab, Aak1, Aamdc, Aamp, Aanat, Aar2, Aars1, Aars2, Aarsd1, Aasdh, Aasdhppt, Aatf, Aatk, Abat, Abca1, Abca17, Abca2, Abca3, Abca4, Abca5, Abca7, Abca8b, Abcb1a, Abcb4,
Abcb6, Abcb7, Abcb8, Abcb9, Abcc1, Abcc10, Abcc4, Abcc5, Abcd2, Abcd4, Abce1, Abcf1, Abcf2, Abcf3, Abhd10, Abhd11, Abhd12, Abhd13, Abhd14a, Abhd14b, Abhd15, Abhd16a, Abhd17a, Abhd17b, Abhd18,
Abhd2, Abhd4, Abhd5, Abhd6, Abhd8, Abi1, Abi2, Abitram, Abl1, Abl2, Ablim1, Ablim2, Ablim3, Abr, Abraxas1, Abraxas2, Abt1, Abtb1, Abtb2, Abtb3, Acaa1a, Acaa2, Acacb, Acad10, Acad11,
Acad12, Acad8, Acad9, Acadm, Acads, Acadsb, Acap3, Acat1, Acat2, Acat3, Acbd3, Acbd4, Acbd5, Acbd6, Accs, Acd, Acer2, Acer3, Ache, Acin1, Aco1, Aco2, Acot1, Acot13, Acot7,
Acot8, Acot9, Acox2, Acox3, Acoxl, Acp6, Acsbg1, Acsf2, Acsf3, Acsl1, Acsl3, Acsl4, Acsl6, Acss2, Acta2, Actb, Actg1, Actl6b, Actn1, Actn2, Actn4, Actr10, Actr1a, Actr1b, Actr2,
Actr3, Actr3b, Actr5, Actr6, Actr8, Acvr1, Acvr1b, Acvr1c, Acvr2b, Acvrl1, Acy1, Acy3, Acyp1, Acyp2, Ada, Adad2, Adam11, Adam12, Adam17, Adam19, Adam22, Adam23, Adam32, Adam9, Adamts1,
Adamts10, Adamts12, Adamts14, Adamts15, Adamts17, Adamts20, Adamts5, Adamts6, Adamts7, Adamts9, Adamtsl2, Adamtsl3, Adamtsl4, Adamtsl5, Adap1, Adar, Adarb1, Adat1, Adat3, Adck1, Adck5, Adcy10, Adcy3, Adcy6, Adcy8,
Adcy9, Adcyap1r1, Add1, Add2, Add3, Adgb, Adgra1, Adgra2, Adgrb1, Adgrb2, Adgrb3, Adgre5, Adgrf2, Adgrf4, Adgrg1, Adgrg5, Adgrg6, Adgrl1, Adgrl2, Adgrl3, Adgrv1, Adh4, Adh5, Adipor2, Adk,
Adnp, Adnp2, Ado, Adora1, Adora2a, Adora2b, Adpgk, Adprh, Adprhl1, Adprs, Adra1b, Adra1d, Adra2b, Adrb1, Adrb2, Adrm1, Adsl, Adss2, Adtrp, Aebp2, Afdn, Aff1, Aff4, Afg1l, Afg2a,
Afg3l2, Afmid, Afp, Aftph, Aga, Agap1, Agap2, Agap3, Agbl5, Agfg1, Agfg2, Aggf1, Agk, Agmo, Ago1, Ago2, Ago4, Agpat1, Agpat2, Agpat3, Agpat4, Agpat5, Agps, Agrn, Agtpbp1,
Agtrap, Ahctf1, Ahcyl1, Ahcyl2, Ahdc1, Ahi1, Ahnak, Ahnak2, Ahsa1, Ahsa2, AI987944, Aicda, Aida, Aif1l, Aifm1, Aifm2, Aifm3, Aig1, Aimp1, Aimp2, Aip, Airim, Ajuba, Ak1, Ak3,
Ak5, Ak6, Ak7, Ak8, Ak9, Akain1, Akap1, Akap10, Akap11, Akap13, Akap6, Akap7, Akap8l, Akip1, Akirin2, Aknad1, Akr1a1, Akr1b1, Akr1b10, Akr1b8, Akr1c14, Akr1c18, Akt1, Akt1s1, Akt2,
Akt3, Aktip, Alas1, Alcam, Aldh16a1, Aldh18a1, Aldh1l2, Aldh2, Aldh3a2, Aldh3b1, Aldh5a1, Aldh7a1, Aldh9a1, Aldoa, Aldoart2, Aldob, Aldoc, Alg1, Alg10, Alg11, Alg12, Alg14, Alg2, Alg3, Alg5,
Alg6, Alg8, Alg9, Alkbh2, Alkbh3, Alkbh4, Alkbh5, Alkbh6, Alkbh7, Alkbh8, Alms1, Alox12e, Aloxe3, Als2, Als2cl, Alyref, Alyref2, Amacr, Ambra1, Amd1, Amdhd1, Amdhd2, Amer1, Amer2, Amer3,
Amfr, Amigo1, Amigo3, Ammecr1, Ammecr1l, Amn1, Amot, Amotl2, Ampd2, Ampd3, Amph, Amz1, Amz2, Anapc10, Anapc11, Anapc13, Anapc15, Anapc15-ps, Anapc16, Anapc4, Anapc5, Anapc7, Ang, Angel1, Angptl1,
Angptl2, Angptl4, Ank, Ank1, Ank2, Ank3, Ankef1, Ankfy1, Ankhd1, Ankib1, Ankk1, Ankle1, Ankle2, Ankmy1, Ankrd10, Ankrd12, Ankrd13a, Ankrd13b, Ankrd13c, Ankrd13d, Ankrd16, Ankrd17, Ankrd2, Ankrd24, Ankrd26,
Ankrd28, Ankrd29, Ankrd33, Ankrd35, Ankrd37, Ankrd39, Ankrd40, Ankrd44, Ankrd46, Ankrd50, Ankrd52, Ankrd54, Ankrd55, Ankrd6, Ankrd9, Anks1, Anks1b, Anks3, Ankzf1, Anln, Ano3, Ano6, Ano8, Anp32a, Anp32b,
Anp32e, Antkmt, Anxa1, Anxa2, Anxa4, Anxa5, Anxa6, Aoc3, Aox1, Aox3, Aox4, Ap1ar, Ap1b1, Ap1g1, Ap1m1, Ap1s1, Ap1s2, Ap2a1, Ap2a2, Ap2b1, Ap2m1, Ap2s1, Ap3b1, Ap3d1, Ap3m1,
Ap3m2, Ap3s1, Ap3s2, Ap4b1, Ap4e1, Ap4m1, Ap5m1, Ap5z1, Apaf1, Apba1, Apba2, Apba3, Apbb1, Apbb2, Apbb3, Apc, Apcdd1, Apeh, Apex1, Aph1a, Aph1b, Aph1c, Api5, Aplf, Apln,
Aplp2, Apmap, Apobec1, Apobr, Apoc1, Apoh, Apol6, Apol7a, Apon, Apoo, Apool, Appbp2, Appl2, Aprt, Aptx, Aqp1, Aqp11, Aqp3, Aqp8, Aqp9, Aqr, Arap2, Arb2a, Arc, Areg,
Arel1, Arf1, Arf4, Arf5, Arfgap1, Arfgap2, Arfgap3, Arfgef1, Arfgef2, Arfip1, Arfrp1, Arglu1, Arhgap1, Arhgap10, Arhgap11a, Arhgap12, Arhgap18, Arhgap19, Arhgap20, Arhgap21, Arhgap22, Arhgap23, Arhgap24, Arhgap26, Arhgap28,
Arhgap29, Arhgap31, Arhgap35, Arhgap39, Arhgap42, Arhgap44, Arhgap45, Arhgap6, Arhgap9, Arhgdia, Arhgdib, Arhgdig, Arhgef1, Arhgef10, Arhgef10l, Arhgef12, Arhgef15, Arhgef16, Arhgef17, Arhgef18, Arhgef19, Arhgef2, Arhgef39, Arhgef4, Arhgef40,
Arhgef7, Arhgef9, Arid1a, Arid1b, Arid2, Arid3b, Arid4a, Arid4b, Arid5a, Arid5b, Arih1, Arih2, Ark2c, Ark2n, Arl1, Arl14ep, Arl15, Arl16, Arl2, Arl2bp, Arl3, Arl4a, Arl4c, Arl5b, Arl6,
Arl6ip1, Arl6ip4, Arl6ip5, Arl6ip6, Arl8a, Arl8b, Armc1, Armc10, Armc2, Armc3, Armc5, Armc6, Armc7, Armc8, Armc9, Armcx1, Armcx4, Armh1, Armh4, Arnt, Arnt2, Arpc1a, Arpc1b, Arpc3, Arpc5,
Arpin, Arrb1, Arrb2, Arrdc1, Arrdc2, Arrdc3, Arrdc4, Arsa, Arsb, Arsg, Arsk, Art3, Art4, Arvcf, Arx, Asah1, Asap1, Asap2, Asap3, Asb1, Asb15, Asb16, Asb3, Asb6, Asb7,
Ascc1, Ascc2, Ascc3, Ascl4, Asf1a, Asf1b, Asgr1, Asgr2, Ash1l, Ash2l, Asic1, Asic3, Asic5, Asl, Asns, Asnsd1, Aspa, Asph, Aspm, Aspscr1, Asrgl1, Aste1, Astn2, Asxl1, Asxl2,
Asxl3, Atad1, Atad2, Atad2b, Atad3a, Atad5, Atat1, Atf1, Atf3, Atf4, Atf5, Atf6, Atf6b, Atf7, Atf7ip, Atg10, Atg101, Atg14, Atg16l2, Atg3, Atg4a, Atg4c, Atg5, Atg7, Atg9a,
Atg9b, Atic, Atl3, Atmin, Atn1, Atoh7, Atosa, Atosb, Atox1, Atp10d, Atp11a, Atp11c, Atp13a1, Atp13a3, Atp1a1, Atp1a2, Atp1b1, Atp1b3, Atp23, Atp2a2, Atp2b1, Atp2b2, Atp2b4, Atp2c1, Atp2c2,
Atp4a, Atp5f1b, Atp5f1c, Atp5f1d, Atp5f1e, Atp5mc1, Atp5mc2, Atp5mc3, Atp5me, Atp5mf, Atp5mg, Atp5mj, Atp5mk, Atp5pb, Atp5pf, Atp6v0a1, Atp6v0a2, Atp6v0b, Atp6v0c, Atp6v0d1, Atp6v0e, Atp6v0e2, Atp6v1a, Atp6v1b2, Atp6v1c1,
Atp6v1d, Atp6v1e1, Atp6v1f, Atp6v1g1, Atp6v1g2, Atp6v1h, Atp7a, Atp7b, Atp8a1, Atp8b2, Atp8b3, Atp9a, Atp9b, Atpaf1, Atpaf2, Atpsckmt, Atr, Atraid, Atrip, Atrn, Atrx, Atxn10, Atxn1l, Atxn2, Atxn2l,
Atxn3, Atxn7l1, Atxn7l2, Atxn7l3, AU018091, AU040320, AU041133, Aunip, Aup1, Aurkaip1, Auts2, Avil, Avl9, AW551984, Axin2, Axl, Azi2, B230307C23Rik, B2m, B3galnt1, B3galnt2, B3galt1, B3galt5, B3galt6, B3gat1,
B3gat3, B3glct, B3gnt2, B3gnt7, B4galnt1, B4galt1, B4galt5, B4galt6, B4galt7, B4gat1, B930094E09Rik, B9d1, B9d2, Baalc, Babam1, Babam2, Bacc1, Bace1, Bag1, Bag4, Bag5, Bag6, Bahcc1, Bahd1, Baiap2,
Baiap2l1, Baiap2l2, Bak1, Banf1, Banp, Bap1, Bard1, Batf3, Bax, Baz1b, Baz2a, Baz2b, BB014433, Bbc3, Bbof1, Bbox1, Bbs1, Bbs10, Bbs2, Bbs4, Bbs5, Bbs7, Bbs9, Bbx, BC024978,
BC025920, BC029722, BC034090, BC048562, BC053393, BC106179, Bcam, Bcan, Bcap29, Bcar3, Bcas1, Bcas3, Bcat1, Bcdin3d, Bckdha, Bcl11b, Bcl2, Bcl2l1, Bcl2l11, Bcl2l13, Bcl2l14, Bcl2l15, Bcl2l2, Bcl3, Bcl6b,
Bcl7a, Bcl7b, Bcl7c, Bcl9, Bcl9l, Bclaf3, Bcor, Bcs1l, Bdh2, Bdnf, Becn1, Begain, Bend4, Bend5, Bend6, Bend7, Best1, Bet1, Bet1l, Bfar, Bfsp2, Bglap3, Bgn, Bhlhb9, Bhlhe22,
Bhlhe40, Bhlhe41, Bicc1, Bicd1, Bicd2, Bicdl1, Bicdl2, Bid, Bin1, Bin3, Birc2, Birc3, Birc5, Birc6, Bivm, Blcap, Blmh, Bloc1s1, Bloc1s2, Bloc1s4, Bloc1s5, Bloc1s6, Bltp1, Bltp3a, Bltp3b,
Blvrb, Blzf1, Bmal1, Bmf, Bmi1, Bmp2k, Bmp7, Bmp8a, Bmp8b, Bmper, Bmpr1a, Bmpr1b, Bmpr2, Bms1, Bmyc, Bnc2, Bnip1, Bnip3l, Boc, Bod1, Bod1l, Bola1, Bola3, Borcs5, Borcs8,
Bpgm, Bphl, Bpifb4, Bpifb5, Bpnt1, Bpnt2, Bptf, Braf, Brap, Brat1, Brca1, Brca2, Brd1, Brd10, Brd2, Brd4, Brd7, Brd8, Brdt, Brf2, Bri3, Bri3bp, Brinp2, Brip1, Brix1,
Brk1, Brme1, Brms1, Brox, Brpf1, Brpf3, Brsk1, Brsk2, Brwd1, Bscl2, Bsdc1, Bsg, Bst1, Bsx, Btaf1, Btbd1, Btbd10, Btbd17, Btbd19, Btbd2, Btbd3, Btbd8, Btbd9, Btc, Btd,
Btf3l4, Btg1, Btg2, Btg3, Btn1a1, Btn2a2, Btnl10, Bub1b, Bud13, Bud23, Bud31, Bysl, C1d, C1galt1, C1galt1c1, C1qa, C1qbp, C1ql1, C1ql2, C1ql4, C1qtnf1, C1qtnf4, C1qtnf5, C1qtnf6, C1ra,
C1rb, C1rl, C1s1, C2, C2cd2, C2cd2l, C2cd3, C2cd4c, C2cd4d, C2cd5, C730034F03Rik, C8g, Ca10, Ca12, Ca13, Ca14, Ca2, Ca3, Ca5a, Ca5b, Ca7, Caap1, Cab39, Cab39l, Cabin1,
Cables2, Cabp1, Cabp2, Cacfd1, Cachd1, Cacna1a, Cacna1b, Cacna1c, Cacna1d, Cacna1g, Cacna1h, Cacna1s, Cacna2d1, Cacna2d2, Cacnb2, Cacnb3, Cacnb4, Cacng2, Cacng3, Cacng4, Cacng8, Cacul1, Cacybp, Cadm1, Cadm2,
Cage1, Calb2, Calcoco1, Calcrl, Cald1, Calhm5, Calhm6, Calm1, Calm2, Calm3, Calml4, Calr3, Calr4, Caly, Camk1, Camk1d, Camk1g, Camk2a, Camk2b, Camk2d, Camk2g, Camkk2, Camkmt, Camkv, Caml,
Camp, Camsap1, Camsap3, Camta1, Cand1, Cand2, Cant1, Canx, Cap1, Capn1, Capn10, Capn15, Capn3, Capn5, Caprin1, Caprin2, Capza1, Capza2, Capzb, Card10, Card19, Card6, Carf, Carhsp1, Carm1,
Carmil1, Carnmt1, Cartpt, Casd1, Cask, Caskin2, Casp12, Casp14, Casp2, Casp4, Casp6, Casp7, Casp8, Casp8ap2, Casq1, Castor1, Castor2, Casz1, Cat, Catip, Catsper2, Catsperd, Catspere2, Catsperg1, Cav1,
Cav2, Cavin1, Cavin3, Cavin4, Cbarp, Cbl, Cblb, Cbll1, Cbln1, Cbln2, Cbln3, Cbr1, Cbr2, Cbr4, Cbx1, Cbx4, Cbx5, Cbx6, Cbx7, Cc2d1a, Cc2d2a, Ccar1, Ccbe1, Ccdc102a, Ccdc107,
Ccdc110, Ccdc112, Ccdc117, Ccdc12, Ccdc122, Ccdc126, Ccdc127, Ccdc13, Ccdc136, Ccdc138, Ccdc14, Ccdc141, Ccdc146, Ccdc148, Ccdc15, Ccdc150, Ccdc158, Ccdc159, Ccdc162, Ccdc163, Ccdc167, Ccdc169, Ccdc17, Ccdc171, Ccdc174,
Ccdc177, Ccdc179, Ccdc18, Ccdc180, Ccdc181, Ccdc184, Ccdc186, Ccdc191, Ccdc192, Ccdc25, Ccdc28a, Ccdc30, Ccdc33, Ccdc34, Ccdc38, Ccdc40, Ccdc43, Ccdc47, Ccdc50, Ccdc57, Ccdc59, Ccdc6, Ccdc61, Ccdc62, Ccdc63,
Ccdc66, Ccdc71, Ccdc71l, Ccdc74a, Ccdc77, Ccdc80, Ccdc82, Ccdc83, Ccdc85a, Ccdc85c, Ccdc86, Ccdc87, Ccdc88a, Ccdc88c, Ccdc9, Ccdc92, Ccdc92b, Ccdc93, Ccdc97, Cchcr1, Cck, Ccl2, Ccl26, Ccl7, Ccl9,
Ccm2, Ccn1, Ccn3, Ccn4, Ccn5, Ccna2, Ccnb1, Ccnc, Ccnd1, Ccnd2, Ccnd3, Ccndbp1, Ccne1, Ccne2, Ccnf, Ccng1, Ccng2, Ccnh, Ccni, Ccnj, Ccnk, Ccnl1, Ccnl2, Ccno, Ccnq,
Ccnt1, Ccnt2, Ccny, Ccnyl1, Ccp110, Ccr1, Ccr5, Ccrl2, Ccs, Ccsap, Ccser1, Ccser2, Cct2, Cct3, Cct4, Cct5, Cct8, Ccz1, Cd14, Cd151, Cd164, Cd1d1, Cd248, Cd274, Cd2ap,
Cd2bp2, Cd300lb, Cd300lg, Cd302, Cd320, Cd33, Cd36, Cd37, Cd38, Cd44, Cd47, Cd5, Cd55, Cd59b, Cd6, Cd63, Cd68, Cd74, Cd79b, Cd80, Cd81, Cd82, Cd93, Cd99l2, Cda,
Cdadc1, Cdc123, Cdc14a, Cdc14b, Cdc16, Cdc20, Cdc23, Cdc25a, Cdc25c, Cdc26, Cdc27, Cdc40, Cdc42, Cdc42bpa, Cdc42bpb, Cdc42ep2, Cdc42ep3, Cdc42ep4, Cdc42se2, Cdc45, Cdc5l, Cdc7, Cdc73, Cdca2, Cdca3,
Cdca4, Cdca5, Cdca7, Cdca7l, Cdca8, Cdcp2, Cdh10, Cdh11, Cdh18, Cdh19, Cdh2, Cdh23, Cdh24, Cdh4, Cdh6, Cdin1, Cdip1, Cdipt, Cdiptos, Cdk1, Cdk11b, Cdk12, Cdk13, Cdk14, Cdk16,
Cdk17, Cdk18, Cdk19, Cdk20, Cdk2ap1, Cdk2ap2, Cdk4, Cdk5, Cdk5r1, Cdk5r2, Cdk5rap1, Cdk5rap3, Cdk6, Cdk7, Cdk8, Cdk9, Cdkal1, Cdkl2, Cdkl3, Cdkl5, Cdkn1a, Cdkn1b, Cdkn2a, Cdkn2aip, Cdkn2b,
Cdkn2c, Cdkn3, Cdnf, Cdon, Cdpf1, Cdr1, Cdr2, Cds1, Cds2, Cdt1, Cdv3, Cdyl, Cdyl2, Cebpa, Cebpd, Cebpg, Cebpz, Cebpzos, Cecr2, Celf1, Celf2, Celf3, Celf5, Celf6, Celsr1,
Cemip, Cemip2, Cenpa, Cenpb, Cenpc1, Cenpk, Cenpl, Cenpm, Cenpn, Cenpo, Cenps, Cenpu, Cenpv, Cenpw, Cenpx, Cep104, Cep112, Cep120, Cep126, Cep131, Cep164, Cep170, Cep170b, Cep250, Cep290,
Cep295, Cep350, Cep41, Cep44, Cep55, Cep57, Cep57l1, Cep63, Cep68, Cep70, Cep72, Cep76, Cep78, Cep83, Cep85, Cep85l, Cep95, Cept1, Cercam, Cerkl, Cers1, Cers2, Cers5, Cers6, Cert1,
Cetn2, Cetn3, Cfap100, Cfap144, Cfap184, Cfap20, Cfap206, Cfap210, Cfap221, Cfap251, Cfap263, Cfap298, Cfap299, Cfap300, Cfap36, Cfap410, Cfap44, Cfap45, Cfap52, Cfap53, Cfap54, Cfap57, Cfap58, Cfap65, Cfap69,
Cfap91, Cfap97, Cfap97d1, Cfap97d2, Cfh, Cfi, Cfl1, Cfl2, Cflar, Cftr, Cggbp1, Cgnl1, Cgref1, Cgrrf1, Chac1, Chac2, Chadl, Chaf1a, Chaf1b, Chchd1, Chchd2, Chchd2l2, Chchd4, Chchd6, Chchd7,
Chd1, Chd2, Chd3, Chd4, Chd5, Chd6, Chd7, Chd8, Chd9, Chek1, Chek2, Chfr, Chi3l1, Chic2, Chid1, Chit1, Chka, Chkb, Chmp1a, Chmp1b2, Chmp2b, Chmp5, Chmp6, Chn1, Chordc1,
Chp1, Chpf, Chpt1, Chrd, Chrdl1, Chrm1, Chrm3, Chrm5, Chrna4, Chrna7, Chrna9, Chrnb2, Chst1, Chst10, Chst11, Chst12, Chst15, Chst3, Chst8, Chst9, Chsy1, Chtf8, Chtop, Churc1, Ciao2a,
Ciao2b, Ciao3, Ciapin1, Ciart, Cib1, Cib2, Cib4, Cibar1, Cibar2, Cic, Cideb, Cilk1, Cimip5, Cinp, Cip2a, Cipc, Cirbp, Cirsr, Cisd1, Cish, Cit, Cited2, Cited4, Ciz1, Cklf,
Ckmt1, Cks1b, Cks1brt, Cks2, Clasp1, Clasp2, Clasrp, Clca3a2, Clcf1, Clcn2, Clcn3, Clcn4, Clcn5, Clcn6, Clcn7, Cldn1, Cldn10, Cldn11, Cldn12, Cldn15, Cldn34c1, Cldn4, Cldnd1, Clec16a, Clec18a,
Clec2d, Clec2l, Clec3b, Clec4g, Clhc1, Clic1, Clic6, Clint1, Clip1, Clip2, Clk1, Clk3, Clk4, Clmn, Cln3, Cln5, Cln8, Clns1a, Clp1, Clpp, Clptm1, Clptm1l, Clpx, Clspn, Clstn1,
Clstn3, Clta, Cltc, Clu, Cluh, Cmah, Cmbl, Cmc1, Cmc2, Cmip, Cmss1, Cmtm4, Cmtm5, Cmtm6, Cmtm8, Cmtr1, Cmtr2, Cmya5, Cnbd2, Cnbp, Cndp2, Cnep1r1, Cnih3, Cnih4, Cnksr1,
Cnksr3, Cnn3, Cnnm2, Cnnm3, Cnnm4, Cnot1, Cnot10, Cnot11, Cnot12, Cnot2, Cnot3, Cnot4, Cnot6, Cnot6l, Cnot8, Cnppd1, Cnpy2, Cnpy3, Cnr2, Cntd1, Cntln, Cntn1, Cntn2, Cntn4, Cntn6,
Cntnap1, Cntrl, Cntrob, Coa3, Coa4, Coa5, Coa7, Coa8, Coasy, Coch, Cog1, Cog2, Cog3, Cog4, Cog5, Cog6, Cog7, Cog8, Coil, Col11a1, Col16a1, Col18a1, Col19a1, Col1a1, Col1a2,
Col26a1, Col2a1, Col3a1, Col4a5, Col5a1, Col5a2, Col6a2, Col6a3, Col7a1, Col9a3, Commd1, Commd1b, Commd2, Commd3, Commd4, Commd5, Commd6, Commd7, Commd8, Commd9, Comp, Comt, Comtd1, Cop1, Copa,
Copb1, Copb2, Cope, Copg1, Copg2, Cops2, Cops3, Cops4, Cops5, Cops6, Cops7a, Cops7b, Cops8, Cops9, Copz1, Copz2, Coq10b, Coq2, Coq4, Coq5, Coq6, Coq8b, Coq9, Coro1b, Coro1c,
Coro2b, Coro7, Cox10, Cox11, Cox14, Cox15, Cox16, Cox17, Cox18, Cox19, Cox20, Cox4i1, Cox5a, Cox5b, Cox5b-ps, Cox6b1, Cox6c, Cox7a1, Cox7a2, Cox7a2l, Cox7c, Coxfa4, Coxfa4l3, Cp, Cpa2,
Cpa6, Cpap, Cpd, Cpe, Cpeb1, Cpeb3, Cped1, Cplane1, Cplane2, Cplx3, Cpm, Cpne1, Cpne3, Cpne4, Cpne6, Cpne7, Cpne8, Cpne9, Cpox, Cpped1, Cpq, Cpsf1, Cpsf2, Cpsf3, Cpsf4,
Cpsf4l, Cpsf6, Cpsf7, Cpt1a, Cpt1c, Cpt2, Cpxm2, Cr1l, Cr2, Cracd, Cramp1, Crb2, Crbn, Crcp, Creb1, Creb3l2, Creb5, Crebl2, Crebrf, Crebzf, Creg1, Creld1, Creld2, Crem, Crip1,
Crip2, Cript, Crk, Crkl, Crlf2, Crlf3, Crls1, Crot, Crtc1, Crtc2, Crtc3, Crxos, Cry1, Cry2, Cryab, Cryba2, Cryba4, Crybb1, Crybb3, Crybg1, Crybg2, Crybg3, Cryge, Crygn, Crygs,
Cryl1, Cryzl1, Cryzl2, Csdc2, Csde1, Cse1l, Csf1, Csf2ra, Csf2rb, Csf3, Csgalnact1, Csgalnact2, Csk, Csmd2, Csmd3, Csnk1a1, Csnk1d, Csnk1e, Csnk1g1, Csnk1g2, Csnk1g3, Csnk2a2, Csnk2b, Cspg4, Cspg4b,
Cspg5, Cspp1, Csrnp2, Csrnp3, Csrp1, Csrp2, Cst3, Cstad, Cstdc2, Cstf2, Ctbp1, Ctbp2, Ctc1, Ctdnep1, Ctdp1, Ctdsp1, Ctdsp2, Ctdspl, Ctdspl2, Cth, Ctla2a, Ctla2b, Ctnna1, Ctnna3, Ctnnal1,
Ctnnb1, Ctnnbip1, Ctnnbl1, Ctnnd1, Ctns, Ctps1, Ctps2, Ctr9, Ctsa, Ctsb, Ctsc, Ctsd, Ctse, Ctsl, Cttn, Cttnbp2, Ctu1, Ctu2, Ctxn2, Cuedc1, Cuedc2, Cul1, Cul2, Cul3, Cul4a,
Cul5, Cul7, Cuta, Cutc, Cux1, Cux2, Cwc15, Cwc22, Cwc25, Cwc27, Cwf19l1, Cwf19l2, Cx3cl1, Cxadr, Cxcl1, Cxcl10, Cxcl12, Cxcl14, Cxcl15, Cxxc4, Cyb561, Cyb561a3, Cyb561d1, Cyb561d2, Cyb5b,
Cyb5d1, Cyb5d2, Cyb5r1, Cyb5r4, Cyb5rl, Cybc1, Cycs, Cyfip1, Cygb, Cyhr1, Cyp1b1, Cyp20a1, Cyp21a1, Cyp27b1, Cyp2d22, Cyp2j9, Cyp2t4, Cyp2u1, Cyp39a1, Cyp46a1, Cyp4f13, Cyp4f14, Cyp4f16, Cyp4f17, Cyp4v3,
Cyp51, Cyp7b1, Cyren, Cys1, Cystm1, Cyth2, Cyth3, D16Ertd472e, D2hgdh, D3Ertd751e, D5Ertd579e, D630045J12Rik, D7Ertd443e, D8Ertd738e, D930020B18Rik, D930048N14Rik, Daam1, Dab1, Dab2, Dab2ip, Dact3, Dad1, Dag1, Dagla, Daglb,
Dalrd3, Dap, Dap3, Dapk1, Dapk2, Dapk3, Dars1, Dars2, Daw1, Daxx, Dazap1, Dbf4, Dbi, Dbil5, Dbn1, Dbndd2, Dbp, Dbr1, Dbt, Dbx2, Dcaf1, Dcaf10, Dcaf11, Dcaf13, Dcaf5,
Dcaf6, Dcaf7, Dcaf8, Dcakd, Dcbld1, Dcbld2, Dcc, Dcdc2a, Dchs1, Dck, Dclk1, Dclk2, Dclre1a, Dclre1b, Dclre1c, Dcn, Dcp1a, Dcp1b, Dcp2, Dcph1, Dcps, Dcst1, Dctd, Dctn1, Dctn4,
Dctn5, Dctn6, Dctpp1, Dcun1d1, Dcun1d3, Dcun1d4, Dcun1d5, Dcxr, Dda1, Ddah1, Ddb1, Ddb2, Ddc, Ddhd1, Ddhd2, Ddias, Ddit3, Ddit4, Ddost, Ddr1, Ddrgk1, Ddt, Ddx10, Ddx17, Ddx18,
Ddx19a, Ddx19b, Ddx20, Ddx21, Ddx24, Ddx25, Ddx27, Ddx31, Ddx39b, Ddx3x, Ddx3y, Ddx41, Ddx42, Ddx46, Ddx47, Ddx49, Ddx51, Ddx52, Ddx54, Ddx55, Ddx56, Ddx59, Ddx6, Deaf1, Decr1,
Decr2, Dedd, Dedd2, Defb30, Defb36, Defb43, Degs1, Dek, Dennd10, Dennd1b, Dennd2a, Dennd2b, Dennd3, Dennd4a, Dennd4b, Dennd5a, Dennd5b, Dennd6a, Dennd6b, Depdc1a, Depdc1b, Depp1, Deptor, Dera, Derl1,
Derl2, Derpc, Desi1, Desi2, Det1, Dexi, Dffa, Dffb, Dgat1, Dgat2, Dgcr6, Dgcr8, Dgkb, Dgkd, Dgke, Dgkg, Dgkh, Dgki, Dgkq, Dgkz, Dglucy, Dguok, Dhcr7, Dhdds, Dhfr,
Dhodh, Dhps, Dhrs1, Dhrs13, Dhrs3, Dhrs4, Dhrs7, Dhrs7b, Dhx15, Dhx16, Dhx29, Dhx30, Dhx32, Dhx33, Dhx34, Dhx35, Dhx37, Dhx38, Dhx40, Dhx8, Dhx9, Diablo, Diaph1, Diaph2, Diaph3,
Dicer1, Dido1, Dimt1, Dipk1a, Dipk1b, Dipk1c, Dipk2a, Diras2, Dis3, Dis3l, Dis3l2, Disp1, Disp2, Disp3, Dixdc1, Dkkl1, Dlat, Dlc1, Dld, Dlg3, Dlg4, Dlg5, Dlgap1, Dlgap3, Dlgap4,
Dlgap5, Dlk1, Dll1, Dll3, Dlx1, Dlx2, Dlx3, Dlx4, Dlx6, Dmac1, Dmac2, Dmac2l, Dmap1, Dmd, Dmrta2, Dmtf1, Dmxl1, Dmxl2, Dna2, Dnaaf10, Dnaaf11, Dnaaf19, Dnaaf2, Dnaaf4, Dnaaf5,
Dnah10, Dnah11, Dnah17, Dnah6, Dnai1, Dnai2, Dnai3, Dnai4, Dnai7, Dnaja1, Dnaja3, Dnaja4, Dnajb1, Dnajb11, Dnajb12, Dnajb14, Dnajb2, Dnajb4, Dnajb5, Dnajb6, Dnajb9, Dnajc1, Dnajc11, Dnajc12, Dnajc13,
Dnajc14, Dnajc15, Dnajc17, Dnajc19, Dnajc2, Dnajc21, Dnajc24, Dnajc25, Dnajc27, Dnajc3, Dnajc30, Dnajc4, Dnajc6, Dnajc7, Dnajc8, Dnajc9, Dnal1, Dnali1, Dnase1l1, Dnase2a, Dner, Dnlz, Dnm1, Dnm1l, Dnm2,
Dnm3, Dnmt1, Dnmt3a, Dnmt3b, Dnmt3l, Dnpep, Dnttip1, Dnttip2, Doc2b, Dock1, Dock10, Dock3, Dock5, Dock6, Dock7, Dock8, Dock9, Dohh, Dok1, Dok2, Dok4, Dok7, Dolpp1, Donson, Dop1a,
Dop1b, Dot1l, Dpagt1, Dpep1, Dpf2, Dph1, Dph5, Dph6, Dph7, Dpm1, Dpm3, Dpp10, Dpp6, Dpp7, Dpp8, Dpy19l1, Dpy19l3, Dpy19l4, Dpy30, Dpyd, Dpysl2, Dpysl4, Dpysl5, Dr1, Dram1,
Dram2, Drap1, Drc1, Drc10, Drc11, Drc2, Drc3, Drc8, Drd1, Drg2, Drosha, Dscam, Dscc1, Dse, Dsel, Dst, Dstn, Dstyk, Dtd1, Dtd2, Dtl, Dtnb, Dtwd1, Dtwd2, Dtx1,
Dtx3, Dtx4, Dtymk, Duoxa1, Dus1l, Dus2, Dus3l, Dus4l, Dusp1, Dusp10, Dusp11, Dusp12, Dusp14, Dusp15, Dusp16, Dusp18, Dusp2, Dusp22, Dusp23, Dusp26, Dusp3, Dusp4, Dusp5, Dusp6, Dusp7,
Dusp8, Dut, Dux, Duxbl1, Dvl2, Dvl3, Dxo, Dydc1, Dym, Dync1i1, Dync1i2, Dync1li2, Dync2h1, Dync2i1, Dync2li1, Dynll1, Dynll2, Dynlrb2, Dynlt1, Dynlt2b, Dynlt3, Dynlt4, Dynlt5, Dyrk1a, Dyrk1b,
Dyrk2, Dyrk3, Dysf, Dzank1, Dzip3, E130114P18Rik, E130116L18Rik, E2f1, E2f2, E2f3, E2f4, E2f7, E2f8, E4f1, Eaf1, Eaf2, Eapp, Ear14, Ebag9, Ebf1, Ebf2, Ebf4, Ebna1bp2, Ecd, Ece1,
Ece2, Ech1, Echdc1, Echdc2, Echdc3, Echs1, Eci1, Eci2, Ecm1, Ecpas, Ecrg4, Ect2, Eda, Edar, Edc3, Edc4, Edem2, Edem3, Edil3, Edn1, Ednra, Edrf1, Eed, Eef1a1, Eef1akmt2,
Eef1akmt3, Eef1akmt4, Eef1b2, Eef1d, Eef1e1, Eef1g, Eef2k, Eef2kmt, Eefsec, Eeig2, Eepd1, Efcab11, Efcab14, Efcab3, Efcab6, Efcab7, Efcab9, Efemp1, Efemp2, Efhb, Efhc1, Efhd1, Efhd2, Efna1, Efna2,
Efna3, Efnb1, Efnb2, Efr3a, Efr3b, Eftud2, Egf, Egfem1, Egfl7, Egflam, Egfr, Egln1, Egln2, Egr1, Egr2, Ehbp1, Ehbp1l1, Ehd1, Ehd2, Ehd3, Ehd4, Ehmt1, Ehmt2, Ei24, Eid1,
Eid2, Eid2b, Eif1, Eif1ad, Eif1ax, Eif1b, Eif2ak1, Eif2ak2, Eif2ak3, Eif2ak4, Eif2b1, Eif2b3, Eif2b4, Eif2b5, Eif2s1, Eif2s2, Eif2s3y, Eif3a, Eif3b, Eif3c, Eif3d, Eif3e, Eif3f, Eif3h, Eif3j1,
Eif3k, Eif3l, Eif4a1, Eif4a2, Eif4a3, Eif4e, Eif4e2, Eif4e3, Eif4ebp1, Eif4ebp2, Eif4g1, Eif4h, Eif5a, Eif5a2, Eif5b, Eipr1, Elac1, Elac2, Elavl1, Elavl2, Elf1, Elf2, Elf4, Elfn1, Elk1,
Elk4, Ell, Ell2, Elmo1, Elmo2, Elmod1, Elmod2, Elmod3, Eln, Eloa, Elob, Elobl, Eloc, Elof1, Elovl1, Elovl2, Elovl5, Elovl6, Elovl7, Elp1, Elp2, Elp3, Elp4, Elp5, Emc1,
Emc10, Emc3, Emc4, Emc6, Emc7, Emc8, Emc9, Eme1, Eme2, Emg1, Emid1, Emilin1, Emilin2, Eml2, Eml3, Eml4, Eml5, Eml6, Emp1, Emp2, Emp3, Emsy, Emx2, En1, Enah,
Enc1, Endod1, Endog, Endov, Engase, Enkd1, Enkur, Eno1, Eno2, Eno4, Enoph1, Enpp1, Enpp3, Enpp4, Ensa, Entpd1, Entpd2, Entpd5, Entpd6, Entpd7, Entrep1, Eny2, Eomes, Ep400, Epas1,
Epb41, Epb41l1, Epb41l2, Epb41l4a, Epb41l4b, Epb41l5, Epb42, Epc1, Epdr1, Epg5, Epha3, Epha4, Epha5, Epha7, Ephb1, Ephb3, Ephb4, Ephx4, Epm2a, Epm2aip1, Epn1, Epn2, Epo, Epop, Eprs1,
Eps15, Eps15l1, Eps8, Eral1, Erap1, Erbb3, Erbin, Erc1, Erc2, Ercc1, Ercc2, Ercc4, Ercc5, Ercc6, Ercc6l, Ercc6l2, Ercc8, Erg28, Ergic1, Ergic2, Ergic3, Erh, Eri1, Eri2, Erich1,
Erich2, Erlec1, Erlin1, Erlin2, Erln, Ermp1, Ern1, Ero1b, Erp29, Erp44, Esco1, Esco2, Esd, Esf1, Espl1, Espn, Esr1, Esr2, Esrp2, Esrra, Esrrg, Ess2, Esyt1, Esyt2, Esyt3,
Etf1, Etfa, Etfb, Etfbkmt, Etfdh, Etfrf1, Etl4, Etnk2, Ets1, Ets2, Etv1, Etv3, Etv4, Etv6, Eva1c, Evc2, Evi5, Evi5l, Evl, Evx2, Ewsr1, Exd1, Exd2, Exo1, Exoc1,
Exoc2, Exoc3, Exoc4, Exoc5, Exoc6, Exoc7, Exoc8, Exog, Exosc1, Exosc2, Exosc3, Exosc4, Exosc5, Exosc7, Exosc8, Exosc9, Ext2, Extl2, Eya1, Eya2, Eya3, Ezh1, Ezh2, Ezr, F2r,
F2rl1, F3, Fa2h, Faap100, Faap20, Fabp4, Fads1, Fads2, Fads6, Faf1, Fah, Fahd1, Fahd2a, Fam107b, Fam110a, Fam110b, Fam110c, Fam111a, Fam114a2, Fam117a, Fam117b, Fam120a, Fam120b, Fam120c, Fam124a,
Fam131a, Fam131b, Fam133b, Fam135a, Fam13a, Fam13c, Fam149a, Fam149b, Fam161a, Fam161b, Fam162a, Fam163b, Fam167a, Fam168b, Fam171a1, Fam171a2, Fam171b, Fam181a, Fam181b, Fam184a, Fam185a, Fam187b, Fam193a, Fam204a, Fam20a,
Fam20b, Fam20c, Fam216a, Fam219a, Fam220a, Fam222a, Fam222b, Fam227b, Fam229b, Fam234a, Fam241b, Fam32a, Fam3a, Fam3c, Fam43a, Fam47e, Fam50b, Fam53a, Fam53c, Fam72a, Fam76a, Fam76b, Fam78a, Fam78b, Fam81a,
Fam8a1, Fam90a1b, Fam91a1, Fam98b, Fan1, Fanca, Fancb, Fancc, Fancd2, Fance, Fanci, Fancl, Far1, Farp1, Farsb, Fas, Fasn, Fastk, Fastkd1, Fastkd2, Fastkd5, Fat1, Fate1, Faxc, Faxdc2,
Fbf1, Fbh1, Fblim1, Fbll1, Fbln1, Fbp2, Fbrsl1, Fbxl12, Fbxl13, Fbxl14, Fbxl15, Fbxl16, Fbxl17, Fbxl18, Fbxl19, Fbxl2, Fbxl20, Fbxl21, Fbxl3, Fbxl4, Fbxl5, Fbxl8, Fbxl9, Fbxo10, Fbxo11,
Fbxo2, Fbxo21, Fbxo24, Fbxo27, Fbxo28, Fbxo3, Fbxo30, Fbxo31, Fbxo32, Fbxo34, Fbxo36, Fbxo38, Fbxo4, Fbxo42, Fbxo44, Fbxo46, Fbxo47, Fbxo48, Fbxo5, Fbxo7, Fbxo8, Fbxo9, Fbxw10, Fbxw11, Fbxw2,
Fbxw21, Fbxw4, Fbxw5, Fbxw7, Fbxw8, Fcf1, Fcgrt, Fcho1, Fchsd1, Fchsd2, Fcmr, Fcrlb, Fcsk, Fdft1, Fdx1, Fdx2, Fdxacb1, Fdxr, Fech, Fem1a, Fem1b, Fem1c, Fen1, Fer1l5, Fermt2,
Ferry3, Fetub, Fez1, Fgd1, Fgd3, Fgd4, Fgd6, Fgf13, Fgf14, Fgf18, Fgf20, Fgf7, Fgf9, Fgfr1, Fgfr2, Fgfr3, Fgfr4, Fgfrl1, Fh1, Fhad1, Fhdc1, Fhip2a, Fhl1, Fhl2, Fhl4,
Fhod3, Fibp, Ficd, Fig4, Fignl1, Fimp1, Fip1l1, Fis1, Fitm2, Fiz1, Fjx1, Fkbp10, Fkbp11, Fkbp14, Fkbp15, Fkbp1a, Fkbp2, Fkbp3, Fkbp4, Fkbp5, Fkbp7, Fkbp8, Fkbp9, Fkbpl, Fktn,
Flacc1, Flad1, Flcn, Fli1, Flii, Flnb, Flnc, Flot1, Flrt3, Flt3l, Flvcr1, Flvcr2, Flywch1, Flywch2, Fmc1, Fmn1, Fmn2, Fmnl2, Fmnl3, Fmo1, Fmo4, Fmod, Fn1, Fn3k, Fnbp4,
Fndc10, Fndc3a, Fndc3b, Fndc4, Fnip1, Fnip2, Fnta, Fntb, Focad, Fosb, Fosl1, Fosl2, Foxa3, Foxc1, Foxd1, Foxd2, Foxj1, Foxj2, Foxj3, Foxk1, Foxm1, Foxn3, Foxo6, Foxp1, Foxp2,
Foxp4, Foxred1, Foxred2, Foxs1, Fpgs, Fpgt, Fra10ac1, Fras1, Frat1, Frat2, Frem1, Frg1, Frg2f1, Frmd4a, Frmd4b, Frmd5, Frmd6, Frmpd1, Frrs1, Frs2, Frs3, Fry, Fryl, Fsbp, Fscn1,
Fsip1, Fst, Fstl1, Fstl3, Fstl5, Ftdc1, Fth1, Ftl1, Ftsj1, Ftsj3, Fubp3, Fuca1, Fuca2, Fundc1, Furin, Fus, Fut10, Fut8, Fut9, Fuz, Fxn, Fxr1, Fxr2, Fxyd3, Fxyd5,
Fyb1, Fyn, Fyttd1, Fzd1, Fzd3, Fzd4, Fzd5, Fzd8, Fzd9, Fzr1, G2e3, G3bp1, G3bp2, Gaa, Gab2, Gabarap, Gabarapl1, Gabarapl2, Gabbr1, Gabbr2, Gabpa, Gabpb1, Gabpb2, Gabra2, Gabrb3,
Gabrg1, Gadd45b, Gadd45g, Gak, Gal3st4, Gale, Galk2, Galns, Galnt10, Galnt11, Galnt12, Galnt17, Galnt2, Galnt4, Galnt7, Galnt9, Galntl5, Galr3, Galt, Gamt, Ganc, Gap43, Gapdh, Gapdhs, Gar1,
Garem1, Garem2, Garin1a, Garin1b, Garin4, Garin5a, Garnl3, Gars1, Gart, Gas1, Gas2, Gas2l1, Gas6, Gas7, Gask1a, Gask1b, Gata2, Gata3, Gata4, Gata6, Gatad2a, Gatad2b, Gatb, Gatc, Gatd1,
Gatd3a, Gba1, Gba2, Gbe1, Gbf1, Gbp2, Gbp4, Gbp5, Gbp6, Gbp7, Gbp8, Gbp9, Gbx2, Gcat, Gcc1, Gcc2, Gcdh, Gcfc2, Gch1, Gckr, Gclm, Gcn1, Gcnt2, Gcnt4, Gcsam,
Gda, Gde1, Gdf1, Gdf2, Gdf6, Gdf9, Gdnf, Gdpd5, Gdpgp1, Gemin2, Gemin4, Gemin5, Gemin6, Gemin8, Gen1, Get1, Get3, Get4, Gfer, Gfi1b, Gfm1, Gfm2, Gfod1, Gfod2, Gfra1,
Gfra2, Gfus, Gga1, Ggact, Ggct, Ggcx, Ggh, Ggn, Ggnbp1, Ggnbp2, Ggps1, Ggt5, Ggt6, Ggta1, Gh, Ghdc, Ghitm, Ghr, Ghrh, Gid4, Gid8, Gigyf1, Gigyf2, Gin1, Ginm1,
Gins1, Gins2, Gins3, Gins4, Gipc1, Gipc2, Git1, Git2, Gja5, Gjb4, Gjc1, Gjc3, Gk5, Gkap1, Gla, Glb1l, Glcci1, Glce, Gldc, Gli1, Gli2, Gli3, Glipr1l1, Glis2, Glis3,
Glmn, Glmp, Glo1, Glod4, Glra1, Glrx, Glrx2, Glrx5, Gls, Glt1d1, Glt6d2, Gltp, Glud1, Glul, Glyr1, Gm10032, Gm10190, Gm10267, Gm10277, Gm10308, Gm10382, Gm10549, Gm10643, Gm10644, Gm10699,
Gm10715, Gm10717, Gm10718, Gm10719, Gm10720, Gm10722, Gm10762, Gm10775, Gm10778, Gm10782, Gm10840, Gm10974, Gm11042, Gm11077, Gm11146, Gm11149, Gm11168, Gm11175, Gm11214, Gm11733, Gm11992, Gm12258, Gm13275, Gm13278, Gm13889,
Gm14325, Gm14326, Gm14418, Gm15446, Gm15517, Gm16253, Gm17268, Gm17324, Gm17349, Gm17535, Gm17655, Gm19426, Gm20390, Gm20422, Gm20431, Gm20441, Gm20449, Gm20458, Gm20503, Gm20517, Gm20521, Gm20532, Gm20696, Gm20708, Gm20715
